Organism: Homo sapiens
Source: Harmonizome dataset DisGeNET Gene-Disease Associations
Set type: disease
Association: gene-disease associations curated from genetic association studies
Measurement: genetic association by data aggregation from genome-wide association and other genetic association studies

Genes (232):
ABCC9, ACCS, ACSS2, ACTG2, ADAMTS2, ADNP, AEBP1, AFP, AGA, AGPAT2, ALDH18A1, ANTXR1, ARID1B, ARSB, ARVCF, ARX, ATAD1, ATP6V0A2, ATP7A, ATRX, AUTS2, B3GLCT, BAZ1B, BCL11B, BRCA1,
BRCA2, BRIP1, BSCL2, C1S, CAPN9, CASK, CCBE1, CDCA7, CDH11, CDKL5, CDKN1C, CHD7, CHRNA7, CHRNG, CHST14, CLDN19, CLIP2, COL1A1, COL2A1, COL3A1, COL5A1, COL5A2, COLEC10, COLEC11, COMT,
DLL3, DNMT3A, DNMT3B, DUOX2, DUOXA2, DVL1, DVL3, EED, EFNB1, ELMO2, ELN, ERCC2, ERCC3, ERCC4, EZH2, FANCA, FANCB, FANCC, FANCD2, FANCE, FANCF, FANCG, FANCI, FANCL, FANCM,
FBLN5, FBN1, FGD1, FGFR2, FLNA, FOXE3, FRAS1, FREM2, FTO, FZD2, GATA6, GDF11, GJA1, GLI3, GLRA1, GLRB, GMNN, GNAO1, GNPTAB, GP1BB, GPC3, GPC4, GPC6, GPHN, GRIP1,
GTF2E2, GTF2H5, GTF2I, GTF2IRD1, GUSB, HDAC4, HELLS, HES7, HESX1, HIRA, HSPG2, IDS, IDUA, IGF2, IKBKG, INSR, IRF6, ISL1, IYD, JMJD1C, KCNA1, KCNH1, KCNJ8, KIF7, LBR,
LFNG, LHX3, LHX4, LIF, LIMK1, LMOD1, LRP1, LRP2, LTBP4, MAD2L2, MAPRE2, MASP1, MBTPS2, MED12, MEGF8, MESP2, MPLKIP, MSX1, MTOR, MYH11, MYH3, MYLK, NALCN, NECTIN1, NEUROD2,
NFIX, NKX2-5, NOTCH2, NOTCH3, NPIPA1, NPIPA2, NSDHL, NXN, OCRL, OSM, PACS1, PALB2, PAX8, PCSK5, PHGDH, PIGP, PIGQ, PIGS, PLA2G15, PLAGL1, PNKP, PORCN, POU1F1, PPP2CA, PROP1,
PTCH1, RAB23, RAC1, RAD51, RAD51C, RFC2, RFWD3, RIN2, RIPPLY2, RNF113A, ROR2, RREB1, SALL1, SCN2A, SEC24C, SEMA3E, SETBP1, SH3PXD2B, SHANK3, SIK1, SKI, SLC25A22, SLC25A24, SLC26A2, SLC2A10,
SLC32A1, SLC5A5, SLC6A5, SLX4, SMAD3, SNIP1, SPECC1L, STXBP1, TBL2, TBX1, TG, TGDS, TGM1, THRA, THRB, TMEM70, TP63, TPO, TRAF7, TRHR, TRIM8, TRIP11, TRRAP, TSHB, TSHR,
TUBB, TWIST2, UBE2T, UFD1, WNT5A, XRCC2, ZBTB24

Gene set: Congenital Exomphalos
Link: https://www.disgenet.org/browser/0/1/0/C1306503
